Organism: Xenopus laevis
Source: Gene Ontology annotations
Aspect: biological process
Evidence codes: ISS sequence or structural similarity

Genes annotated directly (1):
- ndufaf7.S (NADH:ubiquinone oxidoreductase complex assembly factor 7 S homeolog): acts upstream of or within, ISS

GO term: peptidyl-arginine methylation, to symmetrical-dimethyl arginine
The process of methylation of peptidyl-arginine to form peptidyl-N(omega),N'(omega)-dimethyl-L-arginine.
Identifier: GO:0019918
Parent terms: is a peptidyl-arginine omega-N-methylation
